glycogen storage disease due to glucose-6-phosphatase deficiency type IA
Homo sapiens, GenCC gene-disease validity submissions

Identifier: MONDO:0009287

Genes (1):
- G6PC1 (glucose-6-phosphatase catalytic subunit 1): strong (autosomal recessive, Labcorp Genetics (formerly Invitae)) PMID:8182131 PMID:10612834; definitive (autosomal recessive, Myriad Women's Health); definitive (autosomal recessive, G2P) PMID:7573034 PMID:8211187; strong (autosomal recessive, PanelApp Australia) PMID:8733042; 1 more
